Set: IGROV-1
Species: Homo sapiens
Database: Harmonizome dataset COSMIC Cell Line Gene Mutation Profiles
Set type: cell line
Association: gene-cell line associations by mutation of gene in cell line
Measurement: gene mutation by data aggregation

Genes (3089):
GJA3 PHC1P1 MYO9A CARD17P NOL8 THADA PIWIL3 SVIL TLE4 CFAP70 GZF1 HP1BP3 DPH1 AFG2B GPSM2 ATP2A3 SEMA4D DACT2 MROH2B HECW2 TTN LHB ZFYVE21 ABCB1 OR1A1
JUP KDR ZIM2 TTC28 EPHA5 HHIPL2 MCHR2 DCHS1 CCDC144CP KRTAP10-11 OPN4 TM7SF3 EPS8L2 PDZD2 MED17 KLHL13 OR4D9 ITGA10 ADAM19 SDC1 SORBS3 MYRIP LARP1B NNMT FAM47C
TSC2 RAB11FIP2 ZDHHC9 ACVR1B ZFHX4 TEKT1 EBF4 CAMSAP1 CCDC116 FLNA STAB1 SAGE1 KRABD3 SLC35D1 CIITA PEAK1 ITGAM CDK11A HELZ ZNF485 CPVL HSP90AA1 GTPBP1 KISS1R RELN
RSPO1 DDX21 ADCY10 ANO4 KIR3DL1 AKAP6 CACNA1H COL12A1 SCAPER ABCC10 CYFIP2 TRPM6 FAM161B CSF1 ARHGEF15 TSPOAP1 ATP5MC2 MTR OR10G9 HNRNPM MMADHC MEGF10 SLC20A2 SOCS5 KMT2A
SEL1L3 TCEA3 ABCC4 RYR2 GSTA4 EGFL6 BRD2 GPHA2 MLH1 PPP1CC TYW3 PLEKHA1 ATRX WNK2 PHKB SEC23B LOXHD1 ERCC6L2 TMCC2 FASN LRP3 CACNA1A BCL9L PTPRK TARBP1
ABCB11 ACVRL1 TBC1D2 DSC3 PELP1 F10 PTPN11 AQP11 PABPC1L FKBP15 TRIM44 SCN7A ZNF254 BCAP29 IL36R BCL7C VIL1 ZC3H18 TES SLC75A1 ZP4 PLXNA3 RBM15B SALL4 MED16
ACOT11 LRIT1 DDX60L LETM1 LAMC3 HECW1 RAD51C BBS12 CPEB4 UFL1 ZNF689 NR4A2 CABP7 FGD6 MAPK8IP2 ZNF609 SPTBN2 TUBE1 RANBP17 CGN LRRC3 ATG9B ATP10A ARID5B SYNRG
CUEDC1 POLR3G ATM AKAP12 EEF1A2 DNAJC1 TMC8 KIF4B ASH2L NIPA2 TONSL TEX261 PLEKHG1 PTPRH NIBAN1 STRN ZDBF2 DDX53 NUP88 SLC25A52 TGFBR3 RPTOR PTPRR HELQ MZT2A
EDIL3 BMPR2 TMEM168 TFAP2D XYLT2 RAB3GAP2 SYT6 BTBD10 METTL5 ZNF792 PPP1R1B OR2T4 FBXW10 TLR5 CUL1 NLRP3 PSMC3IP BACE2 HSD17B12 ANKRD20A4P NMUR1 KCNN2 MBTPS2 LHCGR FLT3
TSKS ABCC5 POR REG1B ILK WWP2 ADAM11 ECM1 OR10G8 CAPRIN2 GARIN1B NFATC3 LIN37 DMXL1 BOD1L1 DGCR2 GYG2 FGF4 SOCS6 OTOP1 MTIF2 CTBP1 MOV10L1 SYT1 CYTH3
ZNF831 BRCA1 AGAP2 FANCA OR2H1 GOLGA6C KCTD16 CAPN11 LTBP4 SETD6 TACR2 HLF DNAH7 GALNT14 GTF2H2C CWC22 SDR39U1 TCF4 SPATA1 TTC22 JAZF1 ZNF496 MTBP SGIP1 RB1CC1
BLTP1 SMURF1 EPB41L3 AARS1 TOGARAM1 QDPR C4A GTF3C3 SRCAP IQCH GRB14 CILP2 BCORL1 THBS4 ASXL3 L3MBTL1 ADCY1 TUBGCP4 FBXW8 SYNE2 MINAR1 SLC17A5 TACR3 ADRA1A BRPF1
HERC1 CWF19L2 FZD9 MADD SH2D1B SCG2 CAPN12 STRC CDK5RAP2 MCTP1 LRP1B LRRC8B DUOX2 WIF1 TANC1 IP6K1 INHA FBLN2 THBS1 MAP3K6 ENTPD8 AGRP BMP1 GPX2 MUC17
AP5M1 SGK1 ASH1L TMEM82 SLC22A3 MPDZ RFWD3 LRG1 GABRA2 FHIP1B UACA MSN ESRRG PDCD2L PPFIA4 COL4A4 FSIP2 DDB1 ARRB1 C1QB PPP1R21 AMZ2 SIRPB1 EHMT1 IQCN
CDC6 IFT38 CENPE PLXNA4 RAB43 PTPRD SATB2 SREK1 KAT6B DAPP1 NLRP1 SMPD1 KRT10 ATP1A3 AHNAK2 PLXNB1 ZNF695 SLC2A9 VCL CHRNB4 ST7 MAP3K9 FAM180A RSPH14 RFTN2
CEP55 DIS3L2 COL3A1 MTAP MYOM1 RTN2 ZNF629 SLC25A22 SLC44A4 TEAD2 ATP6V1C2 ANXA7 DCAF1 PDE4D ERF HIVEP3 GPR158 FMN1 YEATS2 SEZ6 CIAO2B DLL1 FOXJ2 GPCPD1 ZSCAN4
KPRP MZT2B THAP12 MYH4 PCDHB4 CYP4F12 PPIL2 VPREB1 CRTAP F5 PPL GRAP2 SRP72 OR4M1 DOCK1 FITM1 CARD8 MCAM DSG1 SYVN1 OLFM4 PCSK9 SETD2 ZNF644 MRPL36
FMO6P RASSF5 PTCH2 SIGLEC10 SLFN5 COL4A3 GVQW1 DRC10 LAMA4 SPEN ZNF292 BAZ1B MARCHF1 PTBP1 FAR1 PHF2 SSX3 PHACTR2 YLPM1 LRRC8E AGTRAP TM4SF18 PDE5A FBXL13 PFKFB2
GSN NAT10 FAM47E TLE2 PDHX PCK2 CHRDL2 HSD11B2 LRRC30 NBPF14 CCDC138 RP1 PCDHB13 ALKBH1 IBSP PLCB2 GAK SLC38A10 CCDC61 MAST4 CMYA5 COPS2 PARP16 CNOT2 SNRPD3
DDA1 TALDO1 SLC38A1 MYH7 KLHL29 PRDM10 GAB3 TBCK KDM7A AIFM1 LY6K ARID1B ZDHHC2 IPO11 AGPS HTR5A HLA-B PNKP PKD2L2 OR2J1 SRC INTS1 NPR3 HSF2 FMNL1
BICD2 PTPN13 BRCA2 GUCA1A RIMS3 TNXB FSD1 MFSD6 MMUT PEX5 PDE3B SERINC5 UBE2D1 CSTF2T ZNF106 LRCH3 ST3GAL6 IMMP2L GRIN2A PAPPA2 TKTL2 SDHB HJURP CMTM2 ADAMDEC1
FUBP1 H2AC21 PTER CAD DECR2 HIC1 SUMF1 ST3GAL3 SENP6 BCAM TMEM131L HHIP RB1 NUDT7 OFD1 ANKRD50 RSPO3 SIN3A KRT17 CFAP65 MATCAP1 ZBTB4 PPM1H KIFC2 POMP
MAPKAPK5 CDH1 SARDH TRAK2 DGKD MATN2 CHST10 GPAM HERPUD1 RIPOR3 PCBP3 TSPAN5 LRIG2 GAB4 SLAMF1 ZDHHC6 SENP2 RASGRF2 BSN MPO ANKRD36 CCNQ PML SYNM SGMS2
EPB41 TAS2R41 MAP10 ZNF213 KRT39 EXOSC10 IQSEC1 EFHC1 LUZP1 MBD6 TMEM94 STX5 ITSN1 GEN1 LTBP1 HDAC7 KIF3A C1D ZNF841 SLC10A4 PKP4 AGXT HK1 MYO18B LIMCH1
INTS6L ITGA11 KCNS3 FAM107B TBC1D16 UTP4 PLAG1 DNAJC13 ZNF518B PIGX ZMYM4 SULF2 RGMB PLEKHM2 KLHL28 SH2D3C DENND2D PCSK7 TMTC3 CCNB1IP1 SPTY2D1 NAALAD2 ACADS UNC45A BID
KIRREL2 LMLN ANKRD28 TMEM59 OSBPL6 WDR87 CD226 SIPA1L2 CDKN2C CD22 OR1K1 SMTNL1 ATXN1 MCPH1 PRDM7 KCNE4 TYK2 FAM199X PRUNE2 SLC43A3 PRKAG3 SNX27 SPATA4 CXCL2 NAA15
ZNF468 EBF1 AQR WFDC10B NCOA6 APAF1 TPM1 KLHL14 TMEM164 ICOS CILP GAL3ST4 CLCN6 ZSCAN20 APP F2 SIGLEC12 RLF SASH1 SLC44A2 RABGGTA FETUB USP44 ZNF639 NAP1L1
OSBPL1A EXOC4 ATG2B ZNF777 SIPA1 TLR7 SEMA3F SNCAIP GLI3 COMP ESR2 IL17RC ITPR2 ST8SIA6 RGPD3 FILIP1L SYNPO2 CPAMD8 ZNF30 FOXC2 COLEC11 SLC15A2 TMLHE FCRL3 TMEM69
UNC5CL ZNF730 ITIH1 GMNC JKAMP GTPBP4 SEC14L3 KCND2 COL22A1 FRAS1 DYNC1I2 AMD1 PDCL2 ZRANB3 ATP2B2 SETDB1 PRR14L OR13G1 VN1R4 S100A3 KDM2B HNRNPA0 ITGB2 ZNF17 TMPRSS15
PCGF6 TULP2 CDK11B JAK1 ZNF736 DYNLL1 GSDMB ESRP1 RAB34 PCDHB3 RSAD2 ERGIC1 COPB1 LOXL4 EPHX1 RBBP5 SCG5 LRP10 IGF1 USP16 TRIM63 ADGRE5 DCHS2 ACAN ARHGEF11
PSRC1 PTPN14 SRPX FBN3 SATL1 ZP2 CARD11 DNAH3 PPFIBP2 SLC25A5 NT5DC1 CD177 POLN TEX14 CHST12 FSTL4 PTPRC HEPHL1 BNC1 RBFOX2 FAT3 BRWD1 NLRX1 DNM1L PCSK5
ARHGAP35 SP140 ZNF362 BRD7 SPANXN2 CLCN2 RUSC1 DGKA STAP1 DLC1 TADA1 GFM2 OR9K2 WDR81 NTRK1 TCF3 RCBTB2 DYM SENP1 QTMAN DCUN1D5 SORCS2 TXNRD2 AADACL2 KRT75
DOCK5 NCKAP1 KCNK10 POTEJ RTKN2 TSPAN7 PCDHGC4 GGH VWA1 TSPAN11 IFT70A TAF1 FRY PDE4DIP ATCAY CPAP TSSK6 KIAA1586 LTBP3 RNASE11 DCP1B TM9SF3 DHX57 BMPR1B RNF32
FRMD4B TUBGCP6 C2CD2 MC1R SLC39A5 MTCL1 GCNT7 USP42 MIGA1 EMILIN2 S1PR4 TRMT1 PLK2 KRR1 ZNF71 PTPRN2 TNRC6C KRT85 DDX50 LRRC32 TBL2 FARS2 PARP15 DCAF5 USP34
CAPN6 PWWP2B SLF1 NFKBID MYOF WIZ KSR2 SPTBN5 GATC TOP3B TLE3 DYTN VDAC3 IGSF3 SCML2 NEU2 PEX13 B3GNT6 PSD APBB1IP COPS3 ABCA1 MAML3 SPIC SHROOM3
OR5D18 SANBR CSN1S1 FAM124B MYO1D SIK2 OTX1 LAMB4 TTK CHD4 GMEB2 CCM2 CDH19 SPATS2 TPSG1 HERC2 VWA8 TNPO2 RAD51AP1 PRKD1 GJA8 PRPF3 EPAS1 AGL MAN2A1
KAZN NUP188 SFMBT1 EFR3B FASTK ACTN2 MID2 TRIM28 TMCO4 GOPC USP19 ZSCAN18 PXYLP1 TMPRSS11F FGGY TCEAL2 INTS9 PSMA2 LATS1 CDX2 RRP12 USP13 PDZRN3 OR4C15 AHR
SLC6A19 UMODL1 WDR62 IGDCC4 ZNF721 TRPA1 PCDHB7 DEPTOR RUBCNL CNOT6 S100A11 OR5AK2 TRAPPC10 PIGG HAGH ATP11C HS6ST2 SLK TOGARAM2 STK40 IQCF5 MAP1S SLIT3 KLF4 HTR1B
NFATC2 NINJ1 LAMA1 CARNS1 MPHOSPH9 SCN11A SPARC CLDN2 MAGI3 ZMIZ2 MFF NUP214 CHIA FBLN1 WDR46 S100A9 GIT2 CLTC ROBO3 SDHA CRYAA LRPPRC TARS1 UIMC1 FLNC
ZNF391 TSPAN16 FBN1 ZNF737 PSMD6 NCKAP5L DENND2A ATP6V1B1 ZNF655 EVPLL GNL1 TRIM56 SUMO1 CCNI GRIK5 CERK MUC6 TMEM14EP UROC1 IRX6 HCN4 PHKA1 DDX24 ABHD12 UCKL1
UBE2NL LRRC34 LHFPL4 FYN ALDH1B1 NYAP2 FMN2 ARHGAP25 PTGDS RHOJ CHAF1A PKP3 TOM1 MICAL3 SLC25A15 FHIT APOB RTEL1 MCUR1 FEM1C VN2R1P OR2M5 FZD5 SLC71A1 OSR1
MUC5B CD1D RCAN2 LHFPL3 ASPRV1 KIAA0586 SLC19A3 RBL2 CNNM3 TMTC1 TRPM2 SMAD2 KIF21A PCDH9 TP53 PPP1R12B SLC60A2 CATSPER3 DPY19L3 ZNF749 PRPF40B FUT6 CEP295 FAM193A OTOR
LRGUK LLGL1 MAP3K14 CDK6 TBX4 VPS18 SLC3A2 FES PRSS53 CHIC2 HOXA5 ELK3 G3BP2 PTK2 PCMTD2 METAP1 ABL1 PALB2 ADAM12 DDN FHL1 MAMSTR SLC30A5 ZNF276 RASA1
SYTL2 LRATD2 EIF4G2 FAM171A2 SLC6A1 C1QL3 IGF1R REG3G CABLES2 ZIM3 THYN1 PHACTR1 CPZ DCUN1D3 KIF1A QKI UVSSA NLGN1 ENPP5 UGT2B11 DRC7 ATF7IP2 WDR59 ATXN2 RCC2
GOLGA1 HOXA7 MYO16 MCC ABCC8 CCNB1 ZNF527 STAG1 SCN8A SF3A1 RUNX2 FBXO28 TMEM254 SYT8 KLHL40 MEGF8 ARHGAP21 RTN4 CHN2 BUB1 PRB2 YY2 NUP153 SCRN2 NOS3
NAA25 WNK4 RNF213 OR52K2 ARHGAP27 TGOLN2 EDNRB PLEKHA5 MAPK12 LOXL2 ZNF543 UBR4 MDC1 PLIN4 DELE1 OPA1 VSTM2A GPR31 MACROH2A2 ADNP PIK3CA NUDT1 VRK1 SLC2A7 ZNF821
GRIA3 H2BW1 SCN2A FCMR ARHGEF12 S100P ADCY6 ZNF252P HEXA CDH20 HEATR6 DST CCNF SERPIND1 WBP4 TRDN COL14A1 AMIGO3 PARP4 ZFC3H1 NFATC1 SBK1 TIPARP GSTA3 PTPRF
ANTXR1 STAMBPL1 PSMB2 SPESP1 HERC5 SLC26A10P TWF2 OR1D5 MIA2 LYN CCDC88B ECT2 KCNC2 CNTN6 PTPRZ1 LRP1 DRC11 FPGT PREPL ACTN1 CUL9 NANS PLEC DACH2 CCT3
ADCK1 CASQ2 SCAF8 NFASC FAM81B RIPK2 LCA5L ZNF532 ATP8B2 FER1L5 COPS9 SLC12A9 MTHFSD PREX2 CIC PLAT IGLL5 ASPHD1 IL31RA UNC79 GGCX NSD1 ADGRB3 DHTKD1 ASB15
KIF2A MTF1 CCKBR MED13 HHATL SEMA6C NCOA4 GNL2 TMPRSS5 ADAMTS7 SLC7A2 MGAM ABAT MEOX2 MAP4 EBF3 INPP4A ITGA1 CLUH CRYBG2 TCERG1 BTBD8 USP51 ZNF490 PRKCI
ADCY4 HAUS2 ZSCAN21 EGR2 NCAPD2 ABCA10 ZNF536 BTN2A1 GAS2L2 ADAMTS10 NISCH CDC16 CBLC ZFP91 CDC27 DAB2 MRPS9 PANK2 RBM10 CACNA1G BRSK2 OR52R1 CHPF TPX2 MAST2
MTSS1 SAFB PRSS36 BMP7 MYOZ2 ANKRD44 PSME2 CTCF HACL2 MUC12 PRMT5 PLEKHF1 ABCC3 SHPRH ZBTB7C CSRNP3 EPC1 RPL15 SSTR4 CD84 ZNF786 BTD ZBTB49 RAB37 WDR49
MGAT4C UBE4B ME1 PPP2R2B JPH1 SLC16A2 CDC42BPA FKBP9 SLC12A1 NXPE2 IL17RB CALU SYNE1 OR5I1 UBE4A FILIP1 TRAP1 SLC39A6 MRPL44 USF3 KIF21B CPXM2 ENAM NECTIN1 CPEB1
FRMD1 HIVEP1 RPL22 CHD8 ANKS1B USP6 CPEB2 ZNF43 PRKDC CSPG4 DPYSL3 STYXL1 CTNNA1 MNX1 TANC2 NRBP2 FMO1 CHD1 ARL6IP6 ANKIB1 ADD1 LGI3 TSPAN32 RHOA SSTR3
GRIN2C PRDM16 ARHGAP45 SURF1 ANKRD62 FANCL RANBP2 PKD1L1 NSUN4 DKK1 RNF169 TNFSF9 MACF1 LMBRD2 GPLD1 TIAL1 EML5 FAM187A SH2D6 CYP3A4 AGMO AHSP TLK2 SAMD9L RPS26
GABRR1 ELL DIPK1B DZANK1 USHBP1 MYCBP2 TRPM7 CRB2 ATP4A SLC41A1 HECTD3 MAD2L1BP GPR68 ABLIM1 CYTH2 VPS16 TAF4B FTMT PAPSS2 CTNNA2 KIF4A TRMT6 PLPP5 UNC13B CD34
CHCHD2 ADAMTS1 TMTC2 AKNA ACVR2A CDCP2 TNS4 PLA2G3 PDGFRL NFYC KIF5A DDRGK1 PPP6R1 VAV3 OR8H3 RTL8C HECTD1 TEAD1 NUP62 CXCR2 PAMR1 DYRK3 UBE2L6 GK5 OLFM2
MSH5 FBXO10 CCP110 CD101 ITPR3 CCSER1 TECRL SSC5D TMC3 TBCC U2AF1L4 MRPL30 SF3B3 COPS6 KAT8 PPM1K ADIPOQ ANKHD1-EIF4EBP3 SERPINI2 CRACD GCN1 KCNF1 WDFY4 CCN2 LGI4
ZNF28 ZNF48 SEC14L4 IL23R KIAA0825 ZMYM3 PLBD1 NDC1 MASP1 FUT1 PKHD1 ATXN10 MYH8 WDTC1 SLC29A1 DIP2B LZTS1 ACAP2 TSC22D3 ZNF280B SLC13A4 ABHD8 HEPH ATF2 FHOD3
FERMT2 ANO2 RAD52 EPHB6 CTNNBL1 GOLGB1 CYP2A13 COL13A1 HIP1R GYG1 ASB17 DLGAP5 TOP2B PDCD6 PEAR1 ASIC1 ETV7 LYST RSKR GJA10 GABRA3 SLC6A13 FAT4 KIF2B MELK
SETBP1 BRD8 MPP7 TEK DIDO1 HDAC11 SMC4 KCNH1 RIMS2 SSH1 HSPA8 CHL1 SYCP1 STT3A FREM2 RBM47 NFRKB SPEF2 SHMT2 MS4A15 MXRA5 KCNC3 WDR24 TPCN1 TPO
SAMD11 DCLK3 TMEM68 ULK4 TIMM50 ZNF44 GALNT7 TCF20 POLR3B ELL2 NRG2 CCDC175 SLC45A4 GPATCH4 ANGPTL4 SLC17A2 PIKFYVE NECAP2 COL11A1 ARAP3 RBBP8 ZNF671 RHOT2 HESX1 OCIAD1
PGBD3 BTN3A1 PNMA1 STON2 NOTCH2 GNRH1 USH2A PPFIBP1 OAS2 ACTA2 CACNG8 E2F3 DNAI3 PPRC1 INPP5D PRR23B PRRT2 CD93 DRC4 PELI2 LYPD6 TTF2 EPB42 DMBT1 TRIM42
PCSK4 SHC3 CABS1 SACS UNC50 HSPA14 TRAPPC4 JPH4 SLC6A3 RYR1 CDK10 BIN3 ZKSCAN1 ROR1 DISP2 NYNRIN ZMYND11 SLC7A13 RPGRIP1 PIK3R2 COBL USP54 ZNF304 ARIH1 CCDC73
FOLH1 KLHL22 CPSF7 ELFN1 SLC16A13 POP1 CCDC68 DDI1 BIRC6 GTF3C1 RAB4A MUC2 DUSP22 ZNF521 POLR2A TIAM1 PCDHB12 PRDM14 UBR1 MEPCE NIT1 EFCAB14 SNAPC4 PCDHA2 ZNF385B
KCTD4 DNM2 CDH8 DIRAS2 IKBIP DIP2C PDZD8 SLC9A4 ATXN2L OAS3 UROS KIAA0232 PRSS55 FH N4BP2L1 ACSM2A SOX9 TGFBI PHF20L1 ATIC ARHGAP8 SFXN1 CLCN5 USP11 KRT1
STK11IP HLA-DPB1 CNTN1 CNTNAP1 FAT1 AEBP1 MFSD1 EPHB3 MLXIPL PCDHA5 CNTNAP3 PLA1A ARMCX5 TSNAXIP1 KIR2DL4 CENPC EIF3G CDKL4 METTL17 PCDHGB3 SYCP2 CACNA1I DSG4 RIN2 CEP250
ZNF396 TTLL6 SH2D2A MICAL1 BFAR CCDC74A RSPH6A HNRNPAB SLC26A4 PXDN SHLD2 LRRTM2 SDCCAG8 IL12RB1 FAM149A GALK2 CARMIL1 EGFR GOSR1 GRIK1 ACTG2 KLHL31 FSTL5 MSH3 SAMM50
HSPA1L ABCC1 SCAF1 CNPPD1 SLCO3A1 NCOR2 ERBB3 HLA-G TEX9 EP400 SOS2 GGTLC2 NBEAL1 AMY1C SUGP1 AMIGO1 ALDH5A1 STX4 CDKAL1 MINDY1 PVRIG TMPRSS9 RYR3 RAC2 CPT1C
SLC7A3 TMEM205 MUC4 NTRK2 KCTD8 SI MT1B PADI2 USP28 WDR17 REEP1 NAT1 HRNR RHOBTB3 IL1R2 SNX33 MMACHC KIF7 ABR SMC2 BTAF1 ZNF223 SLC4A5 POLQ COL18A1
ULK2 ELF2 DPP6 ZNF333 CLIP1 LRP5 MMP25 DEFB129 SMARCC1 PAX4 KRT38 DDX31 PKD1 HMCN1 PI4KA APPL2 UBR5 CDH23 MUSK PRR3 SCN9A RHOU ZNF25 ITGA3 MAP7D3
NUP50 CACNG7 FOLH1B VPS39 SLTM NPM1 CACNA1C NID2 VANGL2 STK32B ACSM2B TRIP12 TMEM176A CCDC30 TOP2A SHISA6 PLAU XKR3 ERO1B ARID1A FBXO24 TAB2 PYGL CASP7 MIGA2
ABCA5 ACOX3 RXFP2 ANLN CHID1 OR4N5 MIS18BP1 RPP21 MAP3K12 LAMB1 TGM4 GTPBP3 PRDM1 DEFB113 CREBBP KPNA5 PLEKHH2 DGKG GNAZ HSF1 BCL6 AEBP2 PAXIP1 APOBEC3D OR4S1
SCN4A PYGB CARD10 CNTN3 SLF2 ZNF778 SLC10A3 CMTR2 RHOBTB1 OR4D11 GPR4 GPR6 WDR27 CAMK2B TEX11 SMAD6 FKTN PRL OR6Q1 EPHA1 MMS19 ADAM2 PHLPP1 CARM1 ATAD5
CCDC63 ABCA4 UGT1A8 MAGEA1 RBM39 CALN1 KIAA1614 ZNF267 KIAA0319 IL4R GGT1 TRPV6 AP2B1 GLO1 MAP3K1 CLASP1 OR52W1 VEGFD ANKRD17 PALS1 IL17RE DNAH9 CPT2 SASS6 GPS1
FLRT3 COMMD1 MAP3K8 BACE1 SMG5 KLRK1 RBM12B GGTLC1 SNIP1 SH3RF2 DMTF1 ARHGEF10 AOC3 DENND2B MED12 PPP2R2D TMCO1 PXK FABP3 VAV2 MEFV TYW1 USP30 RNF2 CFB
RASAL3 NPBWR1 SLC44A5 PRR11 ALDOB ROBO2 KCNB2 RASGEF1C GPR108 ADAMTSL3 CD47 ARSG HPSE DLGAP4 ARHGEF17 TRPC4 RUNX1T1 ZNF507 OVGP1 PRKCH JSRP1 CACNG2 PNMA8B WDR1 DDX51
PPP1R16A SOX21 HUNK HSPH1 MDH1B MARF1 MAPK14 UBQLN1 RASIP1 VWA3A MAG ARHGAP33 ADGRV1 B4GALT6 CNTNAP5 DTX2 UBR3 ACYP1 UHRF1 GLRA3 ABI3BP SETD1A RPL29P12 NCSTN PWP2
FLCN ZC3H13 IFI27L1 CSMD2 ZNF862 DEF6 SGPP2 SPTBN4 ZNF804A GPR39 FANCM ERLEC1 ERLIN1 ARAF FCRL5 BTBD9 TXNDC12 OR56A4 PCED1B TDRD12 SFPQ WNK1 IQGAP3 TBCD LCE1E
CAMTA1 GFUS YIF1A USP1 LIMD1 SLC4A3 GPR161 TCF7L1 PHF23 MUC16 TSSK1B PCGF3 FCHSD1 CHST13 NUMB SDAD1 RPS11 NR3C2 ADAMTS20 LONRF2 PCDHGB6 SIGLEC16 LRRC4B DISP3 UNC5D
LRRN1 FMNL2 NUPR1 GLIPR1L2 AMY2B ZNF219 PHLPP2 ROCK1 THUMPD3 C1GALT1 PCNX2 C8A ADAMTS4 TRIM46 ADGRE2 DDHD1 ATN1 ZNF697 IGHMBP2 ANKRD30B ZNF638 PNPLA6 KCNMA1 MRE11 FXYD6
UBE2Q2 ATP13A5 BCL9 LDLRAP1 CRYBG1 SPART TNFAIP6 CHN1 MYO3B NEUROG3 NLRC5 TTC14 SPINK5 PLEKHG4 MAGEA3 GIT1 CAPN5 ARSF TSPAN10 SNX18 ACSM1 TET3 RGS3 CCNT2 PCM1
ZNF608 GPRC6A UGT1A4 LRRC25 HR FMO2 FNTB ESPL1 PCDH12 STAB2 KRT33A ALG6 CUL4A TMEM138 OR10H1 RMDN1 ARHGAP30 LPP CHST4 SRRM4 IPO13 CLTCL1 SPECC1L CXXC1 NLRP12
FREM3 MX2 CRMP1 PLXNA1 DDX46 FUZ FBXL2 KCNU1 GPR37L1 UNC119B NCOA1 AKAP1 B3GALT4 TFPT SEPTIN9 EPHX2 LEO1 MUTYH SH3PXD2A CRYBB3 TUBA1C RELB JAKMIP2 CDK14 ABCC12
RTBDN EIF5B WDFY1 SYNJ2 MYO3A MFAP1 NEB ASB13 TENM2 HCN1 RETREG1 NUP155 RNF128 SETD5 LIN7A LAP3 RDH11 SLC47A2 LIN9 ENG ISG20L2 CCT8L2 RNF168 FAM186B NOC2L
SMARCA2 MRPL50 TPRKB OR4K5 RIGI IFT54 COMMD4 SPSB1 VPS13B PCDHAC1 RBM19 DACT1 RPS6KA6 IP6K3 ZC3H12A AKR1A1 ICAM5 SYTL4 CALHM5 FGG MNS1 B3GALT1 DEPDC7 KATNA1 GFPT2
BCKDHA SBF1 MLST8 RAI1 UNC93A ZNF605 SIM1 TRIM33 WWP1 ZCCHC12 THOC3 SNED1 GLYR1 ST6GALNAC1 NIBAN3 SIPA1L3 VPS13A RPS6KC1 VDAC1 CFAP251 ATF6 TDRD9 MS4A1 RABEP2 ASPNAT
SLC9A6 RSBN1L B4GALNT3 APLP2 SPG7 TPGS2 ABCA13 SPATA31F1 CORO7 NDST4 CHI3L1 PDS5B AGO4 SMC6 KLF17 NYX CDH4 NELFCD PDZD11 HUWE1 ASAP1 FRRS1 ZNF724 ASPM STARD3
BRD10 FREM1 SP110 GSAP DTX4 SLC24A5 SEMA6A RIC1 ITGA6 FLG BOC B3GALNT2 KLRD1 PDS5A SOX5 TAF1L ALKBH7 OR2L3 PRPS1 ODC1 COL4A1 SLC9A9 ITPKB ZNF423 DOP1A
C1QL2 PPP1R26 TNNT1 CSMD3 TRIM11 KRTAP12-4 MYOCD XKR5 GRB10 FKBP11 AARS2 BIRC5 OCA2 RICTOR ALDH4A1 LGALS9 DYSF C1QTNF4 DOCK11 IGF2R IL1RAPL1 IRS1 IP6K2 SPHK2 CYP2C19
GOT2 TULP4 SLFN12 SIRT3 SCN10A CASQ1 GAL3ST2 OR8J3 KDM4C SLITRK4 LAS1L FRK GAL3ST1 TGM1 IRGC MKRN3 DOCK8 MED21 PUS7L AKAP9 SYN2 MYOM2 RHBG SPTAN1 OR52E8
CNTNAP2 ZNF470 TMEM132D TBC1D24 ATP8B1 M6PR PRR25 MAS1 MNMIP1 RABGAP1 CSNK1A1L SCARF1 EIF3D OR5T2 BCAN H6PD UBAP2L MYH3 RABEPK KRTAP10-7 ZSWIM8 MEAK7 AKR1E2 CFAP46 ADGB
ITIH3 ARHGEF10L TMSB15A STAG2 KRTAP10-1 IGFN1 ZNF225 SOX1 DHX30 WDR47 ZCCHC7 OR4D2 DDIT4L B3GNT8 LYVE1 PTPRS SIK1 EXTL1 BMP10 AUTS2 DCC MB21D2 MKNK2 NEXN CD163
RAPGEF5 MAGEC1 E4F1 PUSL1 PKHD1L1 ZNF365 EXOSC9 OR2T33 CARD6 PCDHB5 CLEC4F ADGRF3 RRAGC TDP1 NME7 MACO1 RBFOX1 OVCH1 ZHX2 ZNF880 FAM178B CCDC87 ADNP2 OR6X1 ACTRT1
SPTA1 HYDIN PAX2 OR4N4 TAF3 AIRE OR4C46 CDC7 MTFR1L OR2J2 NPL STX2 PPP1R13L CSNK1E SYNPR FIGNL1 CUBN ZNF318 DAGLB PPP2CB KIF17 PCDHGA11 TRERF1 SLC17A1 HASPIN
USP24 ARHGAP28 GXYLT2 STARD9 PDCD10 CACNA1B HMGN2 VEGFC SCAF4 PDZRN4 ELF5 PPARGC1B DVL2 TBC1D8B PCDHB16 XYLT1 MOB4 LRRC37B ZNF480 KCNA4 HELZ2 FMR1 AKAP13 RAB8A SH2D4B
DOCK3 MOG NOP14 ACACA SMARCA4 UGT2B10 FGF3 UBL4B AFF3 RAB3GAP1 SLC7A11 EXOC6B MYO1B HLA-DRB1 LIMK2 OR9G4 SLC26A3 ELOA SDC4 VIP GBP2 SRP54 FAM110B MAGEA11 YIPF4
ITPR1 BCOR C3 BCLAF1 ADD2 UGT8 PCDHB18P SLC13A2 USP10 HYCC1 RET NES MECP2 LGR4 PPTC7 RANGAP1 ZNF799 HNRNPUL1 GREB1 TNS1 LTBP2 C1QC PSG9 RNF38 TBC1D8
TBXT MAZ TDRD7 DCST1 TRMT2A TMEM145 ADAM18 NPIPB15 TMEM101 GABRB1 WAC SLC4A11 FBXO41 GPR157 MAST1 MAK ZNF676 CRNKL1 REV1 KIF19 PARG MAP1B TOPBP1 CELSR3 USP40
LIG3 DGKI CELSR2 RAB33A MAGED2 OS9 USP9X VSTM4 LPIN2 ZSCAN32 C4B RBM26 EGR1 GSPT1 ERBIN SP100 HMOX2 TGM2 PBXIP1 EFNA1 ADAMTSL1 ZNF14 HCAR3 CYP4A22 CLRN3
CELSR1 DNHD1 PREX1 GART FOXS1 PLEKHG6 SH3GLB2 PAK4 IPO4 MCM4 WASHC5 CCL17 MTMR4 XDH SLC35C1 SLC38A8 DEPDC5 NBR1 CRTC1 CPSF2 OR1J4 HAO1 WASHC2A RERE OR10A6
TG CACNG1 PRR22 MAGEA6 BST1 CMBL ATOSB GIGYF1 LRRC45 ZNF182 SYNGAP1 PCYOX1L FAM47A CHRNE CCDC157 SF3B1 PTPRG ITGAD WBP1L SMOX NPC1 PPIP5K2 PLXNC1 MANBA TRIT1
MTUS1 KRT79 N4BP2 APOC2 ELSPBP1 DHCR24 ZNF425 RRP1 CDHR2 IL2RG KCTD11 YTHDC2 LMTK3 PSMB10 TTF1 RASGRP2 PNPLA4 PPP1CB SNX1 PARP11 SCYL2 TTLL5 SLC29A3 CCNT1 ARHGEF40
FOXP2 SLC6A7 TENT5C AKR1B10 GXYLT1 SBF2 HIF3A SMURF2 CRB1 SMAD4 BTNL3 ARID4B ELOA2 TLN1 OR51A4 GARIN3 QRICH2 CDH10 JADE2 TRNT1 OLA1 NRP1 PABPC3 CATSPERT RAVER1
SH3PXD2B MCM3AP HSD17B4 NBEA CMAS CLCA2 MYO1A MBD1 OR5T3 CLEC16A SLIT2 CCDC180 BCL11A CEP85L GCLC RNLS RUSC2 HMX2 OR2T10 IMP4 PIP4K2B ACCS KLHL33 SGO2 RCC1
FAM20B SLCO1C1 SPOCK3 STK31 LRSAM1 LIPH G2E3 SEMA6D TRIM4 RABGAP1L ORAI1 MRM3 KCNH8 ATP1B4 TNRC6B ZNF729 PLXNA2 JAK3 POLE SNAI3 HMGB1P1 DICER1 TRIM41 FZR1 PTEN
KIAA1217 PGM5 ACSL5 TPTE CAMSAP2 BDNF COL17A1 AHSA2P SORBS1 TMPPE SH3BP1 CYP46A1 THAP4 ZNF229 GPALPP1 ANO5 DDX54 KANK3 STUB1 TSGA10 ZNFX1 SLC30A8 LTK SPDYA KLHL5
KNG1 TTC9B GUCY2F UCN2 PRDM8 NKAPL RBBP6 ABCG8 DDX59 SH3BP5L ZMIZ1 NOTCH3 ARSJ PPP1R3D RUVBL2 DYNC1H1 HMMR CSRNP2 OR11A1 NOM1 AMOTL2 BAG4 LCA5 COL6A3 ZNF287
PPP1R9A GCHFR SUPT20H KMT2D DOCK10 MEX3B ADAMTS3 MYB MICAL2 GCC2 SNX13 ADCY5 ADAMTS13 SMARCAL1 STAU1 GPI ST6GAL2 ASTE1 HHIPL1 COL6A6 ITGAE MMP28 GNE CHRDL1 GPR45
PKN3 PEG3 PDCD11 PIWIL2 SLC45A1 FBP2 CRIM1 CNTROB AGRN H3-7 SIAE GPR135 NUP93 ATG4A PGBD2 PRSS8 SRPK3 STK17A CCDC18 ARMCX4 WSCD1 SEMA3C MKRN2 GATA3 GRM8
PCDH17 FOXN2 SPG11 KRTAP10-8 SPIRE2 GPR15 UGT3A1 GPR149 MYLK4 RASGRF1 NOTCH4 ADAM32 SLCO2A1 CUX1 DOK6 SYT5 ZNF585A MRPL39 ZP1 FAM131A ZNF487 BAZ2A HCK CX3CL1 ATP6V0D2
CHRNA4 FOXD4 OSBPL11 OTOG PHAX DDX60 NCKAP5 SLC35F5 CEP170B MANBAL LRP2 CD276 KLHL42 KDM5A BICDL1 XIRP2 KHNYN MMP2 ZKSCAN5 ZNF568 ZDHHC19 TFIP11 INO80E CXCR6 PCDHA1
PATL1 GRM7 RBM11 PAQR8 UNC80 NRIP1 TNR ZFYVE26 BPTF MED12L TRAK1 LMAN1L ANKFY1 POLR1A ERICH1 DNTTIP2 FGD5 PCDHGB2 FBRS CASP8 OR4K2 PITPNA ZNF236 GOLGA3 ZC3H3
BANP GYS1 GPR179 MAP4K3 NAV3 NAMPT RAB7A MRPL28 IGSF23 BTK STAT5B ANKS6 ZNF407 GLE1 RUNX1 SIL1 LRRC17 NAXD ECI2 HPRT1 OR4D1 IFT81 EPHA2 DNAH5 PSMA1
PIM2 MC4R LRRC53 PRKCG PARP10 PCNT PLOD3 SLC71A2 ZNF462 PGAP3 OBSCN GTF3C5 SPAG16 DOCK6 EEF1D COQ10B ANK2 OGT VCPKMT ZNF512B FLG2 NCOR1 GYS2 HDAC8 USF2
ARMC6 CEP95 RNF208 CDH13 CSMD1 LAMA3 TRIML2 FGF21 LINC00207 SALL2 EPHB4 SIGLEC1 MDN1 KCNC4 PUM2 TRANK1 PRRC2C CRYGB ZNF518A ING2 FAT2 RILPL2 GJD2 AGT KRTCAP3
SLC26A6 PPARGC1A CCDC88A UNCX CTDSP1 SLC34A3 JRKL RREB1 PTK7 OPRM1 PRRC2B NALCN JMJD4 MAPK8IP3 ANPEP GATB CNKSR2 ZNF320 GSTM2 TMEM232 APBB3 DENND1C GPR65 SESN2 DNAH2
OSGIN1 ACACB ANKLE1 EFCAB6 CENPF CNTNAP4 ELAVL3 DMD CAPNS1 ZCCHC10 CEP126 FKBP10 RIC3 RELCH CD8B USP2 DNAH17 EIF4EBP3 DNASE1L1 TSNAX HSP90B1 SEMA4C PDE4B GSTM5 TNPO1
CMKLR2 TUBA1B IGSF10 NEMP1 SPIB MUC5AC USPL1 PCDHGA12 TMEM150B FBXO47 PRR5-ARHGAP8 RNF113A MYO9B FECH VIRMA TCF21 LHX2 KDM1A SIAH1 UTS2 CBY2 ICE1 CDKL2 FAM120B GPR171
TMEM126B FBXO32 CCDC158 KCNA7 SEPTIN6 ATP1A2 USP43 HIVEP2 ZNF175 F8 B4GALT2 PFKFB3 CYP51A1 NUTM2G NOX1 CNN3 FTH1 C7 NPM3 ARHGEF38 AHDC1 CDC20B ACOT4 CUL3 ARMC8
ARG2 HS3ST4 NTNG1 PCDHB11 CROT CAPN15 SLC41A3 TNKS PLEKHH3 FAP EHF MYH9 HEATR1 ATP13A2 FGF13 NEO1 UTRN SLC6A20 WIPF1 ITGA7 NUP160 ERAP1 KIF1B RALGAPB DOC2A
CELF6 NLRP6 SLC41A2 UNC13C KLHDC9 IPO7 IPCEF1 ENTPD2 RBP5 ZDHHC11B CHUK EIF4G1 JARID2 NIPBL CAMTA2 ACSM3 NFXL1 TAOK2 LRRC52 SVEP1 KIF9 ANKDD1A WDR55 TNRC18 ZFAND3
AFDN SNX29P2 ELF1 TC2N LRRK2 PLCH1 CHST14 RASAL2 DENR BRD9 ANKMY1 IL16 ADAMTS2 TMEM187 NCOA2 SRSF12 CLDN9 PTPRB LOC81691 GRM5 POLM SEMA5A ANXA11 ACSM4 TIE1
PIK3C2G C1QBP SUCLG1 SUSD2 GALNT3 GEMIN5 POLR1F AKR1B1 DOCK2 SSX2IP NUP98 ALG10B MAOA SGSM2
